Organism: Homo sapiens
Source: Harmonizome dataset TISSUES Text-mining Tissue Protein Expression Evidence Scores
Set type: tissue
Association: protein-tissue associations from automated text-mining of biomedical literature
Measurement: association by text-mining

Genes (11):
PRPS1L1, PRPS1, RHAG, ASRGL1, ACP3, ACTB, ACTG1, AFP, LYZ, MGAM, F2

Set: yoshida ascites sarcoma cell
